GO Molecular Function Annotations 2023
Organism: Homo sapiens
Source: Harmonizome
curated annotations of genes with molecular functions

elongation factor-2 kinase activity: EEF2K
bisphosphoglycerate 3-phosphatase activity: MINPP1
  Catalysis of the reaction: 2,3-diphosphoglycerate + H2O = 2-phospho-D-glycerate + phosphate. (Gene Ontology, GO_0034417)
NAD-dependent histone decrotonylase activity: SIRT1
mevalonate transmembrane transporter activity: SLC16A1
  Catalysis of the transfer of mevalonate from one side of the membrane to the other. Mevalonate is the anion of mevalonic acid; its (R)-enantiomer is a strategic intermediate derived from hydroxymethylglutaryl-CoA in the biosynthesis of polyprenyl compounds. (Gene Ontology, GO_0015130)
acetylcholine transmembrane transporter activity: SLC18A3, SLC22A1, SLC22A2
  Catalysis of the transfer of acetylcholine from one side of the membrane to the other. Acetylcholine is an acetic acid ester of the organic base choline and functions as a neurotransmitter, released at the synapses of parasympathetic nerves and at neuromuscular junctions. (Gene Ontology, GO_0005277)
thiamine transmembrane transporter activity: SLC19A2, SLC19A3, SLC22A2, SLC25A19, SLC44A4, SLC47A1
  Catalysis of the transfer of thiamine from one side of the membrane to the other. Thiamine is vitamin B1, a water soluble vitamin present in fresh vegetables and meats, especially liver. (Gene Ontology, GO_0015234)
potassium channel activator activity: AKT1, LRRC26, LRRC38, LRRC52, LRRC55
sugar-terminal-phosphatase activity: G6PC1, G6PC2, G6PC3
  Catalysis of the reaction: H2O + sugar phosphorylated on the terminal carbon = a sugar + phosphate. (Gene Ontology, GO_0050309)
omega-amidase activity: NIT2
  Catalysis of the reaction: a monoamide of a dicarboxylic acid + H2O = a dicarboxylate + NH3. (Gene Ontology, GO_0050152)
histone H3K56 methyltransferase activity: EHMT2
GTP-dependent protein kinase activity: LRRK2
  Catalysis of the reaction: ATP + a protein serine/threonine = ADP + protein serine/threonine phosphate, dependent on the presence of GTP. (Gene Ontology, GO_0034211)
alpha-1B adrenergic receptor binding: ADRA2A
  Interacting selectively and non-covalently with an alpha-1B adrenergic receptor. (Gene Ontology, GO_0031692)
beta-alanine transmembrane transporter activity: SLC6A14
mRNA dihydrouridine synthase activity: DUS3L
inositol pentakisphosphate phosphatase activity: MINPP1
  Catalysis of the reaction: myo-inositol pentakisphosphate + H2O = myo-inositol tetrakisphosphate + phosphate. (Gene Ontology, GO_0052827)
glucuronoside transmembrane transporter activity: ABCC3
4-hydroxy-2-oxoglutarate aldolase activity: HOGA1
  Catalysis of the reaction: 4-hydroxy-2-oxoglutarate = pyruvate + glyoxylate. (Gene Ontology, GO_0008700)
phosphate ion transmembrane transporter activity: ADAMTS8, SLC17A7, UCP2, XPR1
  Catalysis of the transfer of phosphate (PO4 3-) ions from one side of a membrane to the other. (Gene Ontology, GO_0015114)
platelet-activating factor acetyltransferase activity: LCAT, PAFAH1B2, PAFAH1B3, PAFAH2
  Catalysis of the reaction: 1-radyl-2-acyl-sn-glycero-3-phospholipid + 1-alkyl-2-acetyl-sn-glycero-3-phosphocholine = 1-alkyl-2-lyso-sn-glycero-3-phosphocholine + 1-radyl-2-acetyl-sn-glycero-3-phospholipid. (Gene Ontology, GO_0047179)
succinate dehydrogenase activity: SDHA, SDHD
  Catalysis of the reaction: succinate + acceptor = fumarate + reduced acceptor. (Gene Ontology, GO_0000104)
3'-tRNA processing endoribonuclease activity: ELAC1, ELAC2
galactosylceramidase activity: GALC, GBA3, LCT
  Catalysis of the reaction: D-galactosyl-N-acylsphingosine + H2O = D-galactose + N-acylsphingosine. (Gene Ontology, GO_0004336)
leukotriene B4 12-hydroxy dehydrogenase activity: PTGR1
16-hydroxypalmitate dehydrogenase activity: CYP4A22
dihydroorotase activity: CAD
  Catalysis of the reaction: (S)-dihydroorotate + H(2)O = N-carbamoyl-L-aspartate + H(+). (Gene Ontology, GO_0004151)
L-lactate dehydrogenase activity: LDHA, LDHAL6A, LDHAL6B, LDHB, LDHC
  Catalysis of the reaction: (S)-lactate + NAD+ = pyruvate + NADH + H+. (Gene Ontology, GO_0004459)
cysteine transmembrane transporter activity: MFSD12, SLC1A1
  Catalysis of the transfer of cysteine from one side of the membrane to the other. (Gene Ontology, GO_0033229)
acetate CoA-transferase activity: ACAA1
recombinase activator activity: PSMC3IP
pyruvate dehydrogenase activity: PDHA1, PDHA2, PDHB
  Catalysis of the oxidative decarboxylation of pyruvate. (Gene Ontology, GO_0004738)
